EVI2A (Homo sapiens): relations recorded in MSigDB transcription factor motif sets

EVI2A has its expression controlled by CBFA2T2; CBFA2T3; CEBPA; RUNX1; RUNX2.